Skin_Xu04_11genes
Homo sapiens, GeneSigDB

Table 1 Discriminating features  ranked in order of significance *Melanoma versus healthy controls. **Sequence does not have a Unigene number.

Tissue: Skin
Study organism: Human
Platform: Agilent_Human1_cDNA
Source paper: PMID 15150126, Table11

Genes (6):
NME2, DDB2, PSPC1, ITPKB, LGALS1, NMT2
